Gene list: PMC7922006 F8
Species: Homo sapiens
Database: Enrichr library PFOCR Pathways 2023
Study: PMC7922006
Set type: genes read from a pathway figure of a published paper
Resource: https://pfocr.wikipathways.org/

Genes (12):
CASR, CCN1, CCN2, LATS1, LATS2, TAFAZZIN, TEAD1, TEAD2, TEAD3, TEAD4, WNT5A, YAP1
